protein polyglutamylation
Homo sapiens, Harmonizome dataset GO Biological Process Annotations 2023

The addition of one or more alpha-linked glutamyl units to the gamma carboxyl group of peptidyl-glutamic acid. (Gene Ontology, GO_0018095)

Link: http://amigo.geneontology.org/amigo/term/GO_0018095
Set type: biological process
Association: gene-biological process associations from curated gene annotations
Measurement: association by literature curation

Genes (12):
TTLL9, TTLL13, CFAP20, TTLL2, TTLL1, TTLL5, TTLL4, CEP41, TTLL6, TTLL11, TPGS1, TTLL7
